Organism: Homo sapiens
Source: TransmiR v3, ChIP-seq

Level 1: binding at a predicted promoter (210):
hsa-mir-126, hsa-mir-3200, hsa-mir-6810, hsa-mir-6721, hsa-mir-6852, hsa-mir-6818, hsa-mir-4708, hsa-mir-7108, hsa-mir-4526, hsa-mir-4484, hsa-mir-5187, hsa-mir-621, hsa-mir-639, hsa-mir-6715b, hsa-mir-181d, hsa-mir-606, hsa-mir-6862-2, hsa-mir-655, hsa-mir-5087, hsa-mir-12118, hsa-mir-4703, hsa-mir-3178, hsa-mir-4669, hsa-mir-6772, hsa-mir-1237,
hsa-mir-7976, hsa-mir-6862-1, hsa-mir-3909, hsa-mir-6866, hsa-mir-12136, hsa-mir-4257, hsa-mir-6775, hsa-mir-487b, hsa-mir-3122, hsa-mir-759, hsa-mir-4530, hsa-mir-6745, hsa-mir-548o, hsa-mir-4658, hsa-mir-4451, hsa-mir-4785, hsa-mir-330, hsa-mir-6081, hsa-mir-6737, hsa-mir-381, hsa-mir-3134, hsa-mir-181c, hsa-mir-4315-2, hsa-mir-580, hsa-mir-10399,
hsa-mir-4728, hsa-mir-4793, hsa-mir-373, hsa-mir-3622a, hsa-mir-130a, hsa-mir-1256, hsa-mir-6791, hsa-mir-649, hsa-mir-4648, hsa-mir-5698, hsa-mir-3615, hsa-mir-582, hsa-mir-11401, hsa-mir-8082, hsa-mir-5584, hsa-mir-4761, hsa-mir-27b, hsa-mir-548v, hsa-mir-4732, hsa-mir-6867, hsa-mir-885, hsa-mir-4633, hsa-mir-153-1, hsa-mir-647, hsa-mir-372,
hsa-mir-619, hsa-mir-6842, hsa-mir-3646, hsa-mir-7973-2, hsa-mir-3174, hsa-mir-7846, hsa-mir-6859-4, hsa-mir-5190, hsa-mir-144, hsa-mir-3190, hsa-mir-451a, hsa-mir-6729, hsa-mir-1185-1, hsa-mir-338, hsa-mir-4746, hsa-mir-6872, hsa-mir-5192, hsa-mir-7114, hsa-mir-6833, hsa-mir-4734, hsa-mir-1302-3, hsa-mir-12124, hsa-mir-4437, hsa-mir-219a-1, hsa-mir-4292,
hsa-mir-548h-2, hsa-mir-3150b, hsa-mir-6784, hsa-mir-568, hsa-mir-6744, hsa-mir-5571, hsa-mir-3198-2, hsa-mir-3941, hsa-mir-5194, hsa-let-7g, hsa-mir-4489, hsa-mir-8059, hsa-mir-4672, hsa-mir-6759, hsa-mir-6859-1, hsa-mir-3148, hsa-mir-6746, hsa-mir-223, hsa-mir-1284, hsa-mir-26b, hsa-mir-10396a, hsa-mir-6513, hsa-mir-4802, hsa-mir-22, hsa-mir-574,
hsa-mir-484, hsa-mir-544b, hsa-mir-6825, hsa-mir-1976, hsa-mir-6080, hsa-mir-3163, hsa-mir-640, hsa-mir-5093, hsa-mir-4252, hsa-mir-4678, hsa-mir-7161, hsa-mir-548z, hsa-mir-1301, hsa-mir-539, hsa-mir-6813, hsa-mir-3179-4, hsa-mir-6787, hsa-mir-3202-2, hsa-mir-7-3, hsa-mir-595, hsa-mir-181b-2, hsa-mir-6730, hsa-mir-486-1, hsa-mir-6794, hsa-mir-9898,
hsa-mir-1185-2, hsa-mir-3648-2, hsa-mir-3680-2, hsa-mir-563, hsa-mir-3160-1, hsa-mir-1914, hsa-mir-548am, hsa-mir-24-1, hsa-mir-4696, hsa-mir-326, hsa-mir-6506, hsa-mir-153-2, hsa-mir-1200, hsa-mir-1208, hsa-mir-3188, hsa-mir-1250, hsa-mir-889, hsa-mir-608, hsa-mir-23b, hsa-mir-8075, hsa-mir-6072, hsa-mir-6077, hsa-mir-1243, hsa-mir-181a-2, hsa-mir-335,
hsa-mir-4726, hsa-mir-6753, hsa-mir-3605, hsa-mir-590, hsa-mir-3679, hsa-mir-5088, hsa-mir-4632, hsa-mir-3193, hsa-mir-4729, hsa-mir-4999, hsa-mir-6812, hsa-mir-6717, hsa-mir-101-2, hsa-mir-4435-1, hsa-mir-3145, hsa-mir-6890, hsa-mir-1302-10, hsa-mir-6741, hsa-mir-12128, hsa-mir-616, hsa-mir-657, hsa-mir-4758, hsa-mir-6132, hsa-mir-3664, hsa-mir-371a,
hsa-mir-10395, hsa-mir-548aa-2, hsa-mir-5702, hsa-mir-7705, hsa-mir-6859-2, hsa-mir-544a, hsa-mir-6821, hsa-mir-3138, hsa-mir-6853, hsa-mir-5707

Level 2: binding at a promoter supported by high-throughput data (58):
- hsa-mir-3921
- hsa-mir-1302-5
- hsa-mir-5009
- hsa-mir-194-1
- hsa-mir-4506
- hsa-mir-6735
- hsa-mir-5690
- hsa-mir-612
- hsa-mir-4461
- hsa-mir-6749
- hsa-mir-4306
- hsa-mir-4258
- hsa-mir-6809
- hsa-mir-3150a
- hsa-mir-3680-1
- hsa-mir-3128
- hsa-mir-877
- hsa-mir-6512
- hsa-mir-1303
- hsa-mir-4485
- hsa-mir-3655
- hsa-mir-1236
- hsa-mir-6750
- hsa-mir-625
- hsa-mir-4721
- hsa-mir-4263
- hsa-mir-3662
- hsa-mir-6864
- hsa-mir-6816
- hsa-mir-4796
- hsa-mir-5001
- hsa-mir-148b
- hsa-mir-6861
- hsa-mir-3653
- hsa-mir-375
- hsa-mir-591
- hsa-mir-6133
- hsa-mir-215
- hsa-mir-1253
- hsa-mir-194-2
- hsa-mir-4727
- hsa-mir-6516
- hsa-mir-6844
- hsa-mir-148a
- hsa-mir-6776
- hsa-mir-2278
- hsa-mir-3115
- hsa-mir-6883
- hsa-mir-762
- hsa-mir-4664
- hsa-mir-5094
- hsa-mir-6865
- hsa-mir-6859-3
- hsa-mir-3189
- hsa-mir-192
- hsa-mir-4448
- hsa-mir-6847
- hsa-mir-4644

Transcription factor: NR2F6 (nuclear receptor subfamily 2 group F member 6)
